Organism: Danio rerio
Source: Gene Ontology annotations
Aspect: biological process
Further genes annotated only to more specific terms: 1088
Evidence codes: IEA electronic annotation; IGI genetic interaction

Genes annotated directly (1):
- six6a (SIX homeobox 6a): acts upstream of or within, IGI with ZFIN:ZDB-GENO-201006-7 PMID:30765521; IGI with ZFIN:ZDB-GENO-201007-3 PMID:30765521

Genes annotated directly: involved in, IEA (6):
- dis3l (DIS3 like exosome 3'-5' exoribonuclease)
- celf3b (cugbp, Elav-like family member 3b)
- celf3a (cugbp, Elav-like family member 3a)
- dalrd3 (DALR anticodon binding domain containing 3)
- iws1 (interacts with SUPT6H, CTD assembly factor 1)
- rbm14b (RNA binding motif protein 14b)

GO term: gene expression
The process in which a gene's sequence is converted into a mature gene product (protein or RNA). This includes the production of an RNA transcript and its processing, as well as translation and maturation for protein-coding genes.
Identifier: GO:0010467
Parent terms: is a macromolecule biosynthetic process
Child terms with annotated genes: RNA-templated transcription (1); production of molecular mediator of immune response (11); DNA-templated transcription (303); RNA processing (435); mRNA export from nucleus (29); protein maturation (174); mitochondrial gene expression (40); protein biosynthetic process (176)
